# regulation of dendrite morphogenesis (GO:0048814)

Organism: Drosophila melanogaster
Source: FlyEnrichr library GO Biological Process GeneRIF Predicted zscore
Set type: genes predicted for the term from their co-expression with genes already linked to it

Genes (44):
- jing (jing)
- robo1 (roundabout 1)
- spen (split ends)
- Pc (Polycomb)
- Unr (Upstream of N-ras)
- babo (baboon)
- emc (extra macrochaetae)
- ewg (erect wing)
- brat (brain tumor)
- TBPH (TAR DNA-binding protein-43 homolog)
- fs(1)h (female sterile (1) homeotic)
- AGO1 (Argonaute-1)
- Eph (Eph receptor tyrosine kinase)
- Fak (Focal adhesion kinase)
- Eip75B (Ecdysone-induced protein 75B)
- Cap-H2 (Chromosome associated protein H2)
- Sema1a (Semaphorin 1a)
- Mkk4 (MAP kinase kinase 4)
- chn (charlatan)
- PlexB (Plexin B)
- Sema2b (Semaphorin 2b)
- S6kII (Ribosomal protein S6 kinase II)
- Psi (P-element somatic inhibitor)
- pum (pumilio)
- RhoGAPp190 (Rho GTPase activating protein p190)
- pod1 (pod1 coronin)
- Lar (Leukocyte-antigen-related-like)
- elav (embryonic lethal abnormal vision)
- tara (taranis)
- unc-13 (unc-13)
- Mkp3 (Mitogen-activated protein kinase phosphatase 3)
- Galphao (G protein alpha subunit o)
- kuz (kuzbanian)
- Rbfox1 (RNA-binding Fox protein 1)
- sd (scalloped)
- DIP2 (DISCO Interacting Protein 2)
- EcR (Ecdysone receptor)
- wdb (widerborst)
- aPKC (atypical protein kinase C)
- unc-5 (unc-5)
- Gprk2 (G protein-coupled receptor kinase 2)
- Ten-a (Tenascin accessory)
- Wnt5 (Wnt oncogene analog 5)
- kug (kugelei)
